# Blue sclerae

Organism: Homo sapiens
Source: Human Phenotype Ontology gene annotations

An abnormal bluish coloration of the sclera.

Genes with this phenotype in their diseases (112):
- ABCC6 (ATP binding cassette subfamily C member 6): pseudoxanthoma elasticum (OMIM:177850); Pseudoxanthoma elasticum (ORPHA:758, occasional)
- ADAMTS2 (ADAM metallopeptidase with thrombospondin type 1 motif 2): Dermatosparaxis Ehlers-Danlos syndrome (ORPHA:1901, very frequent); Ehlers-Danlos syndrome, dermatosparaxis type (OMIM:225410, 5/5)
- ADAMTSL2 (ADAMTS like 2): Dermatosparaxis Ehlers-Danlos syndrome (ORPHA:1901, very frequent)
- ALPL (alkaline phosphatase, biomineralization associated): infantile hypophosphatasia (OMIM:241500)
- AMOTL1 (angiomotin like 1): craniofaciocardiohepatic syndrome (OMIM:621192, 1/1)
- ATP6V0A2 (ATPase H+ transporting V0 subunit a2): wrinkly skin syndrome (OMIM:278250, 1/1)
- B3GALT6 (beta-1,3-galactosyltransferase 6): spondyloepimetaphyseal dysplasia with joint laxity, type 1, with or without fractures (OMIM:271640, 3/5); B3GALT6-related spondylodysplastic Ehlers-Danlos syndrome (ORPHA:536467, frequent); Ehlers-Danlos syndrome, spondylodysplastic type, 2 (OMIM:615349, 3/4)
- B3GAT3 (beta-1,3-glucuronyltransferase 3): Larsen-like syndrome, B3GAT3 type (OMIM:245600, 8/10)
- B4GALT7 (beta-1,4-galactosyltransferase 7): Ehlers-Danlos syndrome, spondylodysplastic type, 1 (OMIM:130070, 6/10)
- BCL11A (BCL11 transcription factor A): Dias-Logan syndrome (OMIM:617101, 3/9)
- BMP1 (bone morphogenetic protein 1): osteogenesis imperfecta type 13 (OMIM:614856, 1/2)
- C1R (complement C1r): Ehlers-Danlos syndrome, periodontal type 1 (OMIM:130080)
- CA2 (carbonic anhydrase 2): Osteopetrosis with renal tubular acidosis (ORPHA:2785, occasional)
- CANT1 (calcium activated nucleotidase 1): Desbuquois syndrome (ORPHA:1425, frequent)
- CHST14 (carbohydrate sulfotransferase 14): Musculocontractural Ehlers-Danlos syndrome (ORPHA:2953, very frequent); Ehlers-Danlos syndrome, musculocontractural type 1 (OMIM:601776, 6/6)
- CHST3 (carbohydrate sulfotransferase 3): Larsen-like syndrome, B3GAT3 type (OMIM:245600, 8/10)
- CHSY1 (chondroitin sulfate synthase 1): Temtamy preaxial brachydactyly syndrome (ORPHA:363417, occasional); temtamy preaxial brachydactyly syndrome (OMIM:605282, occasional)
- COG4 (component of oligomeric golgi complex 4): microcephalic osteodysplastic dysplasia, Saul-Wilson type (OMIM:618150, 9/14)
- COL12A1 (collagen type XII alpha 1 chain): Myopathic Ehlers-Danlos syndrome (ORPHA:536516, occasional)
- COL1A1 (collagen type I alpha 1 chain): osteogenesis imperfecta type 3 (OMIM:259420); osteogenesis imperfecta type 2 (OMIM:166210); osteogenesis imperfecta type 4 (OMIM:166220); 3 more
- COL1A2 (collagen type I alpha 2 chain): osteogenesis imperfecta type 3 (OMIM:259420); osteogenesis imperfecta type 2 (OMIM:166210); osteogenesis imperfecta type 4 (OMIM:166220); 2 more
- COL5A1 (collagen type V alpha 1 chain): Multifocal Fibromuscular Dysplasia (OMIM:619329, 1/6); Ehlers-Danlos syndrome, classic type, 1 (OMIM:130000)
- CREB3L1 (cAMP responsive element binding protein 3 like 1): osteogenesis imperfecta type 16 (OMIM:616229, 1/1)
- CRTAP (cartilage associated protein): Cole-Carpenter syndrome (ORPHA:2050, very frequent); osteogenesis imperfecta type 7 (OMIM:610682, 8/8)
- CSGALNACT1 (chondroitin sulfate N-acetylgalactosaminyltransferase 1): Desbuquois syndrome (ORPHA:1425, frequent)
- CTCF (CCCTC-binding factor): CTCF-related neurodevelopmental disorder (OMIM:615502, 1/46)
- CTSK (cathepsin K): Pycnodysostosis (ORPHA:763, frequent)
- CYB5A (cytochrome b5 type A): Autosomal recessive methemoglobinemia (ORPHA:621, occasional)
- CYB5R3 (cytochrome b5 reductase 3): Autosomal recessive methemoglobinemia (ORPHA:621, occasional)
- DNM1L (dynamin 1L): encephalopathy, lethal, due to defective mitochondrial peroxisomal fission 1 (OMIM:614388, 1/1)
- DSE (dermatan sulfate epimerase): Musculocontractural Ehlers-Danlos syndrome (ORPHA:2953, very frequent); Ehlers-Danlos syndrome, musculocontractural type 2 (OMIM:615539, 1/1)
- DVL1 (dishevelled segment polarity protein 1): autosomal dominant Robinow syndrome 2 (OMIM:616331, 5/11); Autosomal dominant Robinow syndrome (ORPHA:3107, occasional)
- DVL3 (dishevelled segment polarity protein 3): Autosomal dominant Robinow syndrome (ORPHA:3107, occasional); autosomal dominant Robinow syndrome 3 (OMIM:616894, 2/3)
- EMILIN1 (elastin microfibril interfacer 1): arterial tortuosity-bone fragility syndrome (OMIM:620908, 3/5)
- ENPP1 (ectonucleotide pyrophosphatase/phosphodiesterase 1): Pseudoxanthoma elasticum (ORPHA:758, occasional)
- ESCO2 (establishment of sister chromatid cohesion N-acetyltransferase 2): Roberts syndrome (ORPHA:3103, occasional); Roberts-SC phocomelia syndrome (OMIM:268300)
- EXOSC1 (exosome component 1): pontocerebellar hypoplasia, type 1F (OMIM:619304, 1/1)
- FBN1 (fibrillin 1): Neonatal Marfan syndrome (ORPHA:284979, frequent)
- FKBP10 (FKBP prolyl isomerase 10): osteogenesis imperfecta type 11 (OMIM:610968, 3/3)
- FKBP14 (FKBP prolyl isomerase 14): Ehlers-Danlos syndrome, kyphoscoliotic type, 2 (OMIM:614557, 1/6)
- FZD2 (frizzled class receptor 2): Autosomal dominant Robinow syndrome (ORPHA:3107, occasional)
- GDF11 (growth differentiation factor 11): vertebral hypersegmentation and orofacial anomalies (OMIM:619122, 1/6)
- GeneID:105259599: Silver-Russell Syndrome 1 (OMIM:180860)
- GHR (growth hormone receptor): Laron syndrome (OMIM:262500, occasional); Laron syndrome (ORPHA:633, occasional)
- GNB2 (G protein subunit beta 2): neurodevelopmental disorder with hypotonia and dysmorphic facies (OMIM:619503, 1/1)
- HECTD4 (HECT domain E3 ubiquitin protein ligase 4): neurodevelopmental disorder with seizures, spasticity, and complete or partial agenesis of the corpus callosum (OMIM:620250, 1/7)
- IFITM5 (interferon induced transmembrane protein 5): osteogenesis imperfecta type 5 (OMIM:610967, 2/24)
- IGF2 (insulin like growth factor 2): Silver-Russell Syndrome 1 (OMIM:180860)
- INPPL1 (inositol polyphosphate phosphatase like 1): Opsismodysplasia (ORPHA:2746, occasional)
- IPO8 (importin 8): VISS syndrome (OMIM:619472, 1/9); Loeys-Dietz syndrome (ORPHA:60030, frequent)
- KDM1A (lysine demethylase 1A): palatal anomalies-widely spaced teeth-facial dysmorphism-developmental delay syndrome (OMIM:616728, 1/3); Palatal anomalies-widely spaced teeth-facial dysmorphism-developmental delay syndrome (ORPHA:477993, occasional)
- KDM6A (lysine demethylase 6A): Kabuki syndrome (ORPHA:2322, occasional); Kabuki syndrome 2 (OMIM:300867, 6/11); Kabuki syndrome 1 (OMIM:147920, 7/17)
- KIFBP (kinesin family binding protein): Goldberg-Shprintzen syndrome (OMIM:609460)
- KMT2A (lysine methyltransferase 2A): Wiedemann-Steiner syndrome (OMIM:605130, 3/5)
- KMT2D (lysine methyltransferase 2D): Kabuki syndrome (ORPHA:2322, occasional); Kabuki syndrome 1 (OMIM:147920, 7/17)
- LRP5 (LDL receptor related protein 5): Osteoporosis-pseudoglioma syndrome (ORPHA:2788, very rare)
- MAP3K7 (mitogen-activated protein kinase kinase kinase 7): frontometaphyseal dysplasia 2 (OMIM:617137, occasional); cardiospondylocarpofacial syndrome (OMIM:157800, 1/1)
- MBTPS2 (membrane bound transcription factor peptidase, site 2): osteogenesis imperfecta, type 19 (OMIM:301014, 1/8)
- MDGA2 (MAM domain containing glycosylphosphatidylinositol anchor 2): developmental and epileptic encephalopathy 122 (OMIM:621608, 2/8)
- MED27 (mediator complex subunit 27): neurodevelopmental disorder with spasticity, cataracts, and cerebellar hypoplasia (OMIM:619286, 1/14)
- MEGF8 (multiple EGF like domains 8): MEGF8-related Carpenter syndrome (OMIM:614976, 1/5)
- MESD (mesoderm development LRP chaperone): osteogenesis imperfecta, type 20 (OMIM:618644, 2/5)
- MSX2 (msh homeobox 2): parietal foramina 1 (OMIM:168500, 1/10)
- MVK (mevalonate kinase): Mevalonic aciduria (ORPHA:29, frequent); mevalonic aciduria (OMIM:610377)
- NFIX (nuclear factor I X): Marshall-Smith syndrome (OMIM:602535, 25/30); Marshall-Smith syndrome (ORPHA:561, frequent)
- NXN (nucleoredoxin): Autosomal recessive Robinow syndrome (ORPHA:1507, occasional)
- P4HB (prolyl 4-hydroxylase subunit beta): Cole-Carpenter syndrome (ORPHA:2050, very frequent)
- PAX1 (paired box 1): otofaciocervical syndrome 2 (OMIM:615560, occasional)
- PGM1 (phosphoglucomutase 1): PGM1-congenital disorder of glycosylation (OMIM:614921, 2/11)
- PHLDB1 (pleckstrin homology like domain family B member 1): osteogenesis imperfecta, type 23 (OMIM:620639, 4/5)
- PLOD1 (procollagen-lysine,2-oxoglutarate 5-dioxygenase 1): Ehlers-Danlos syndrome, kyphoscoliotic type 1 (OMIM:225400, 1/1); Kyphoscoliotic Ehlers-Danlos syndrome due to lysyl hydroxylase 1 deficiency (ORPHA:1900, occasional)
- POLR3A (RNA polymerase III subunit A): Wiedemann-Rautenstrauch syndrome (OMIM:264090); Wiedemann-Rautenstrauch syndrome (ORPHA:3455, very rare)
- POLRMT (RNA polymerase mitochondrial): combined oxidative phosphorylation deficiency 55 (OMIM:619743, 1/8)
- PPIB (peptidylprolyl isomerase B): osteogenesis imperfecta type 9 (OMIM:259440, 1/1)
- PPP1R15B (protein phosphatase 1 regulatory subunit 15B): microcephaly, short stature, and impaired glucose metabolism 2 (OMIM:616817, occasional); Primary microcephaly-mild intellectual disability-young-onset diabetes syndrome (ORPHA:391408, occasional)
- PPP1R21 (protein phosphatase 1 regulatory subunit 21): neurodevelopmental disorder with hypotonia, facial dysmorphism, and brain abnormalities (OMIM:619383, 2/6)
- PRDM5 (PR/SET domain 5): brittle cornea syndrome 2 (OMIM:614170, 8/8); Brittle cornea syndrome (ORPHA:90354, very frequent)
- PRKG2 (protein kinase cGMP-dependent 2): spondylometaphyseal dysplasia, pagnamenta type (OMIM:619638, 1/3)
- PRMT7 (protein arginine methyltransferase 7): Short stature-brachydactyly-obesity-global developmental delay syndrome (ORPHA:464288, occasional)
- PUS3 (pseudouridine synthase 3): Severe growth deficiency-strabismus-extensive dermal melanocytosis-intellectual disability syndrome (ORPHA:488627, occasional); severe growth deficiency-strabismus-extensive dermal melanocytosis-intellectual disability syndrome (OMIM:617051, 3/3)
- PYCR1 (pyrroline-5-carboxylate reductase 1): PYCR1-related de Barsy syndrome (OMIM:614438, 1/1); autosomal recessive cutis laxa type 2B (OMIM:612940, 5/11)
- RBSN (rabenosyn, RAB effector): Kariminejad neurodevelopmental syndrome (OMIM:620937, 3/3)
- RMRP (RNA component of mitochondrial RNA processing endoribonuclease): Cartilage-hair hypoplasia (ORPHA:175, very frequent)
- RNU4-2 (RNA, U4 small nuclear 2): neurodevelopmental disorder with hypotonia, brain anomalies, distinctive facies, and absent language (OMIM:620851, 9/61)
- ROR2 (ROR family WNT receptor 2): Autosomal recessive Robinow syndrome (ORPHA:1507, occasional)
- RPS23 (ribosomal protein S23): brachycephaly, trichomegaly, and developmental delay (OMIM:617412, 1/2)
- RYR3 (ryanodine receptor 3): congenital myopathy 20 (OMIM:620310, 1/2)
- SEC24D (SEC24 homolog D, COPII component): Cole-Carpenter syndrome (ORPHA:2050, very frequent); Cole-Carpenter syndrome 2 (OMIM:616294)
- SERPINF1 (serpin family F member 1): osteogenesis imperfecta type 6 (OMIM:613982, 4/4)
- SERPINH1 (serpin family H member 1): osteogenesis imperfecta type 10 (OMIM:613848, 1/1)
- SLC26A2 (solute carrier family 26 member 2): Diastrophic dysplasia (ORPHA:628, frequent)
- SLC39A13 (solute carrier family 39 member 13): SLC39A13-related spondylodysplastic Ehlers-Danlos syndrome (ORPHA:157965, very frequent); Ehlers-Danlos syndrome, spondylodysplastic type, 3 (OMIM:612350)
- SMAD2 (SMAD family member 2): Loeys-Dietz syndrome (ORPHA:60030, frequent)
- SMAD3 (SMAD family member 3): aneurysm-osteoarthritis syndrome (OMIM:613795, 1/20); Loeys-Dietz syndrome (ORPHA:60030, frequent)
- SON (SON DNA and RNA binding protein): ZTTK syndrome (ORPHA:500150, occasional)
- TELO2 (telomere maintenance 2): TELO2-related intellectual disability-neurodevelopmental disorder (ORPHA:488642, occasional)
- TENT5A (terminal nucleotidyltransferase 5A): osteogenesis imperfecta, type 18 (OMIM:617952, 4/4)
- TGFB2 (transforming growth factor beta 2): Loeys-Dietz syndrome (ORPHA:60030, frequent)
- TGFB3 (transforming growth factor beta 3): Rienhoff syndrome (OMIM:615582, 1/1); Loeys-Dietz syndrome (ORPHA:60030, frequent)
- TGFBR1 (transforming growth factor beta receptor 1): Loeys-Dietz syndrome (ORPHA:60030, frequent); Loeys-Dietz syndrome 1 (OMIM:609192, 14/36)
- TGFBR2 (transforming growth factor beta receptor 2): Loeys-Dietz syndrome 2 (OMIM:610168, 7/13); Loeys-Dietz syndrome (ORPHA:60030, frequent)
- TMEM163 (transmembrane protein 163): leukodystrophy, hypomyelinating, 25 (OMIM:620243, 1/4)
- TMEM38B (transmembrane protein 38B): osteogenesis imperfecta type 14 (OMIM:615066, 4/11)
- TRMT10A (tRNA methyltransferase 10A): Primary microcephaly-mild intellectual disability-young-onset diabetes syndrome (ORPHA:391408, occasional)
- TRMT5 (tRNA methyltransferase 5): combined oxidative phosphorylation defect type 26 (OMIM:616539, 1/2)
- UNC45A (unc-45 myosin chaperone A): osteootohepatoenteric syndrome (OMIM:619377, 1/4)
- WASF1 (WASP family member 1): neurodevelopmental disorder with absent language and variable seizures (OMIM:618707, 2/5)
- WNT1 (Wnt family member 1): osteogenesis imperfecta type 15 (OMIM:615220, 6/9)
- WNT5A (Wnt family member 5A): Autosomal dominant Robinow syndrome (ORPHA:3107, occasional)
- WWOX (WW domain containing oxidoreductase): developmental and epileptic encephalopathy, 28 (OMIM:616211, 1/1)
- XYLT1 (xylosyltransferase 1): Desbuquois dysplasia 2 (OMIM:615777, 2/7); Desbuquois syndrome (ORPHA:1425, frequent)
- ZNF469 (zinc finger protein 469): brittle cornea syndrome 1 (OMIM:229200); Brittle cornea syndrome (ORPHA:90354, very frequent)

Genes in whose patients this phenotype was looked for and not seen (1):
- SP7 (Sp7 transcription factor): osteogenesis imperfecta type 12 (OMIM:613849, 0/1)

Identifier: HP:0000592
Synonyms: Blue sclera; Bluish sclerae; Gray sclerae; Grey sclerae; Whites of eyes are a bluish-gray color; Whites of eyes are a bluish-gray colour
Parent terms: is a Abnormal sclera morphology
